# SFTPA1

Organism: Homo sapiens
Source: miEAA, miRTarBase mature

microRNAs (19):
- hsa-miR-4473
- hsa-miR-130b-3p
- hsa-miR-301b-3p
- hsa-miR-130a-3p
- hsa-miR-4295
- hsa-miR-301a-3p
- hsa-miR-454-3p
- hsa-miR-1468-3p
- hsa-miR-19a-3p
- hsa-miR-3666
- hsa-miR-548c-3p
- hsa-miR-4671-3p
- hsa-miR-548x-5p
- hsa-miR-548g-5p
- hsa-miR-19b-3p
- hsa-miR-548f-5p
- hsa-miR-548aw
- hsa-miR-122b-5p
- hsa-miR-548aj-5p
